Organism: Homo sapiens
Source: Rat Genome Database disease ontology annotations
Evidence codes: IAGP association of genotype and phenotype; ISO sequence orthology; ISS sequence or structural similarity

Genes annotated directly (3):
- CPLANE1 (ciliogenesis and planar polarity effector complex subunit 1): IAGP from ClinVar; IAGP from OMIM; IAGP from ClinVar PMID:16199547; 14 more
- CRB2 (crumbs cell polarity complex component 2): IAGP from ClinVar PMID:15851977
- SCN4A (sodium voltage-gated channel alpha subunit 4): IAGP from ClinVar PMID:10534266

Disease: Joubert Syndrome 17
A Joubert syndrome characterized by episodic hyperpnea, abnormal eye movements, ataxia, and global psychomotor retardation that has material basis in compound heterozygous mutation in the C5ORF42 gene on chromosome 5p13.
Identifier: DOID:0110986
Synonyms: JBTS17
Parent terms: is a Joubert syndrome
